GO term: regulation of double-strand break repair via homologous recombination
Species: Gallus gallus
Database: Gene Ontology annotations
Description: Any process that modulates the frequency, rate or extent of the error-free repair of a double-strand break in DNA in which the broken DNA molecule is repaired using homologous sequences.
Identifier: GO:0010569
Parent terms: is a regulation of DNA recombination; is a regulation of double-strand break repair
Regulates: regulates double-strand break repair via homologous recombination
Child terms with annotated genes: positive regulation of double-strand break repair via homologous recombination (23); negative regulation of double-strand break repair via homologous recombination (19)
Aspect: biological process
Evidence codes: IBA biological aspect of ancestor; IEA electronic annotation; ISS sequence or structural similarity

Genes annotated directly (5):
- CHEK1 (checkpoint kinase 1): involved in, ISS
- RTEL1 (regulator of telomere elongation helicase 1): involved in, IBA; IEA
- SHLD2 (shieldin complex subunit 2): involved in, IBA
- TERF2IP (TERF2 interacting protein): involved in, ISS
- ZNF365 (zinc finger protein 365): involved in, IBA; IEA

Genes annotated directly: involved in, IEA (7):
- PPP4R2 (protein phosphatase 4 regulatory subunit 2)
- SHLD3 (shieldin complex subunit 3)
- RAD51 (RAD51 recombinase)
- SETD2 (SET domain containing 2)
- RAD51AP1 (RAD51 associated protein 1)
- RPA2 (replication protein A2)
- A0A8V0XUV6

Further genes annotated to more specific terms (38):
ABL1, ACTL6A, ACTR2, ATM, BRD8, C1QBP, CGAS, CREBBP, EP400, EPC2, ERCC6, FANCB, FBXO18, FIGNL1, FIRRM, HDGFRP2, HELB, HELQ, ING3, KLHL15, MRGBP, PARP1, PARPBP, PIAS4, PLK1,
POLQ, RADX, RIF1, RNF126, RNF8, SKP2, SMCHD1, TIMELESS, TP53BP1, UBQLN4, VPS72, WDR48, YEATS4
